Organism: Homo sapiens
Source: Enrichr library Rare Diseases AutoRIF ARCHS4 Predictions
Set type: genes associated with a disease
Resource: https://amp.pharm.mssm.edu/geneshot/

Genes (200):
HELZ2, RAPGEF1, HCK, NFKB2, WAS, TNIP1, IL10RA, NBEAL2, TNFRSF1B, HLA-E, HLA-B, TNFAIP8, PARP10, IL4R, NCF1, TFEB, LILRB1, FMNL1, STX11, ARHGAP30, RASAL3, CYTH4, ELF4, CD4, ADGRE5,
PRKCD, PARP14, ARHGAP45, SQOR, FERMT3, OASL, TCIRG1, SIPA1, LSP1, STAT6, NCF1C, LAPTM5, PPP1R18, IL1RN, TICAM1, DENND1C, TYK2, LILRB3, TMC8, MYO9B, ARHGAP27, PIM3, GPR132, ADORA2A, SMAP2,
PTPRC, MX2, IRF7, MSC, VAV1, DUSP2, PSD4, ADGRE2, RHOG, LILRB2, LYN, GRAMD1A, LCP1, N4BP1, DOCK2, ARAP1, ARHGEF1, CYBA, GRK2, KDM6B, IL16, TRIM25, SUN2, BTG1, DHX58,
MAPKAPK2, OGFR, SUSD6, PLCB2, JUNB, LILRB4, MOB3C, GBP2, APOL3, FGR, MOB3A, VASP, STK40, PIK3CD, ARRB2, CORO7, SOCS3, IFIH1, NCKAP1L, NINJ1, SAMSN1, CSRNP1, UNC93B1, NFKB1, PARP12,
AKNA, NFKBIE, TNFAIP2, ITGAX, PIK3R5, LITAF, ADCY7, WIPF1, THEMIS2, SBNO2, MAN2B1, JAK3, AP5B1, TAP1, AMPD3, SIGLEC1, NOD2, IRF1, OAS2, LGALS9, SASH3, BATF, OSCAR, SLC15A3, ETS1,
RNF19B, TAGAP, CD53, TMC6, RAC2, TNF, PPM1M, MYO1G, RUNX3, PARVG, CYTH1, ADAM8, RELB, PTK2B, SLAMF1, ARHGAP25, HAPLN3, STAT5A, NLRC5, ZNFX1, ELL, IRF9, PTPN6, CDC42SE1, RASSF5,
EHD1, CSK, TNFRSF14, TRIM22, GADD45B, PIK3AP1, CCR5, LCP2, CD40, PILRA, ZC3H12A, STXBP2, KLF13, FBRS, ARHGAP4, SOCS1, SPI1, IRF5, RPS6KA1, DOCK8, PTPN1, RIN3, IKZF1, AOAH, CD274,
ARID5A, CRTC2, CCDC88B, GMIP, NCF2, HLA-A, CORO1A, GPSM3, EHBP1L1, TYMP, ISG20, NCF1B, TRAF1, SLAMF7, TGFB1, CD48, TLR2, SH3BP1, LPXN, EFHD2, HCLS1, UBALD2, ICAM1, BCL3, MGAT1

Set: Human T-cell leukemia virus type 3
